microRNA set: BBOF1
Species: Homo sapiens
Database: miEAA, miRTarBase mature

microRNAs (2):
hsa-miR-192-5p, hsa-miR-215-5p
